premenstrual tension
Rattus norvegicus, Alliance of Genome Resources disease annotations

A combination of distressing physical, psychologic, or behavioral changes that occur during the luteal phase of the menstrual cycle. Symptoms of PMS are diverse (such as pain, water-retention, anxiety, cravings, and depression) and they diminish markedly 2 or 3 days after the initiation of menses.

Identifier: DOID:727
Synonyms: Premenstrual Syndrome; Premenstrual Tensions
Parent terms: is a female reproductive system disease; is a Menstruation Disturbances
Evidence codes: IEP expression pattern

Associated genes (1):
- Tph2 (tryptophan hydroxylase 2): marker, IEP PMID:32219134
